autosomal dominant intellectual developmental disorder 70
Rattus norvegicus, Alliance of Genome Resources disease annotations

An autosomal dominant intellectual developmental disorder characterized by mild global developmental delay, moderately impaired intellectual disability with speech difficulties, and behavioral abnormalities that has material basis in a specific heterozygous missense mutation (R1740Q) in the SETD2 gene on chromosome 3p21.

Identifier: DOID:0061043
Synonyms: MRD70
Parent terms: is a autosomal dominant intellectual developmental disorder
Evidence codes: IEA electronic annotation

Associated genes (1):
- Setd2 (SET domain containing 2, histone lysine methyltransferase): implicated via orthology, IEA based on SETD2 (Hsa)
